R2L_hyp
Caenorhabditis elegans, Alliance of Genome Resources curated wild-type expression

male tail seam, R2 left.

Identifier: WBbt:0008045
Parent terms: is a R2_hyp

Genes expressed here (1):
- lin-29 (C2H2-type domain-containing protein;Zinc finger transcription factor lin-29): (Nematoda Life Stage, immunohistochemistry) PMID:9986728
